Cell type: Lymphoid cells, Blood
Species: Mus musculus
Database: singleCellBase
Papers: Resolving Fates and Single-Cell Transcriptomes of Hematopoietic Stem Cell Clones by PolyloxExpress Barcoding
Tissue: Blood

Markers, PMID 32783885 (2):
- Dntt (deoxynucleotidyltransferase, terminal)
- Flt3 (FMS-like tyrosine kinase 3)
